# T cell apoptotic process

Organism: Homo sapiens
Source: Harmonizome dataset GO Biological Process Annotations 2025
Set type: biological process
Association: gene-biological process associations from curated gene annotations
Measurement: association by literature curation

Any apoptotic process in a T cell, a type of lymphocyte whose defining characteristic is the expression of a T cell receptor complex. (Gene Ontology, GO_0070231)

Genes (9):
- CLCF1 (cardiotrophin like cytokine factor 1)
- SIVA1 (SIVA1 apoptosis inducing factor)
- RIPK1 (receptor interacting serine/threonine kinase 1)
- AKT1 (AKT serine/threonine kinase 1)
- FASLG (Fas ligand)
- LMBR1L (limb development membrane protein 1 like)
- EBF4 (EBF transcription factor 4)
- GLI3 (GLI family zinc finger 3)
- FASN (fatty acid synthase)

Link: http://amigo.geneontology.org/amigo/term/GO:0070231
